Organism: Homo sapiens
Source: Alliance of Genome Resources disease annotations
Evidence codes: IAGP association of genotype and phenotype; IEA electronic annotation

Associated genes (2):
- ARID1A (AT-rich interaction domain 1A): implicated via orthology, IEA based on osa (Dme)
- ARID1B (AT-rich interaction domain 1B): implicated, IAGP | implicated via orthology, IEA based on Arid1b (Mmu), osa (Dme)

Disease: Coffin-Siris syndrome 1
A Coffin-Siris syndrome that has material basis in an autosomal dominant mutation of the ARID1B gene on chromosome 6q25.3.
Identifier: DOID:0070042
Synonyms: ARID1B-related bafopathy; ARID1B-related condition; ARID1B-related disorder; autosomal dominant mental retardation 12; CSS1; HHID
Parent terms: is a Coffin-Siris syndrome
